Organism: Mus musculus
Source: ChIP-Atlas target genes
Method: ChIP-seq peaks within 1 kb of the transcription start site, averaged over public experiments; at most 1,000 genes are listed

Genes ranked by mean peak score (1000):
Pik3r6, Asmt, Or13d1, Tpd52, Ca5b, Asb2, Fhip2a, Mex3a, Tshz1, Sfi1, Glrx2, Rab35, Memo1, Hdgf, Rps29, Ran, Tmem80, Ptgr3, Rap1gds1, Deaf1, Klhl2, Agl, Actr3, Dyrk3, Ikzf5,
Acadsb, Erdr1x, Grsf1, Slc25a33, Slc25a39, Sspn, Ltf, Xylt2, Cmip, Cep85l, Setdb1, Dusp5, Clcn3, Ube2g1, Ube2d2a, Arl2bp, Edaradd, Cpne2, Map3k14, Kat2b, Cilk1, Nrep, Fem1a, Clptm1, Cd2ap,
Nrip1, Capzb, Plcg2, Sc5d, Prmt7, Ostc, Rsu1, Yod1, Pfkfb2, Zfp280c, Hps5, Sf3b4, Serinc5, Oasl1, Sumo3, Plk3, 2310022B05Rik, Gtf2h1, Slc41a1, Dnmt3b, Dvl3, Homer3, Usp46, Hlx, Magt1,
Calm1, Trps1, Samhd1, Dazap1, Dph5, Ppp1r15b, Romo1, Nfs1, Ly75, Prkacb, Cntln, Cry1, Alas1, Keap1, Spen, Scarb2, Dffb, Sumo2, Zfp658, Prag1, Myc, Rnf157, Enc1, Eya1, Rfng,
Gps1, Pelo, 2410002F23Rik, Nup214, Tada2a, Srebf2, Psmg2, Cep76, Xk, Ccdc88a, Phf7, Bap1, Pik3ca, Ubxn2a, Ociad1, Tmbim6, Ikbip, Apaf1, Arhgap11a, Rbm48, Aurkaip1, Tcf4, Lrba, Asb8, Arhgap32,
Prkca, Ppp4r2, Grpel2, Slc6a6, Zfp978, Abca5, Man2a1, Slc4a2, C330018D20Rik, Tut7, Srm, Wwp1, Klf7, Entpd4b, Entpd4, Ezh2, Dmxl2, Ebp, Rcor1, Kdm2b, Tm7sf3, Lsm6, Hlcs, Hibch, Gsc,
Pard6b, Vmn1r184, Ube3c, Zfp580, Rabgap1l, Iqch, Aagab, Ybx1, Tmem268, C2cd5, Fndc10, Cbl, Snx11, Flywch1, Polr3e, Spats2, Rnf170, Hook3, Mtss1, Adcy7, Ppm1e, Adcy9, Uggt1, Mbnl1, Smad3,
Ptar1, Gas2, Fancf, Fbxl3, Arhgef12, Higd1a, Lgalsl, Lypla1, Srek1, Syde2, Slc16a1, Ttc28, Ptbp1, Fxn, Micos10, Phip, Vdac3, Arpc2, Pura, Zfp961, B3gnt3, Ndufv2, Zc3hav1, Bod1l, Pnpla8,
Rbks, Babam2, Aatf, Qrich1, Ap3s1, Btbd1, Usp6nl, Thap1, Bcl7b, Fra10ac1, Med16, Ryk, Cep63, Anapc13, Calm3, BC048403, Rpl32, Mmaa, Ydjc, Ccdc116, Polg, Rgl1, Poc1b, Galnt4, Yeats2,
Anks6, Rnf130, Dip2c, Siah1a, Wbp4, Elf1, Fgfbp3, Smad5, Lifr, Pcbp1, Tor1aip2, Tor1aip1, Cep104, Srsf4, Btbd9, Micu2, Ell2, Tcte2, Afdn, Prkce, Kdm7a, Jun, Rest, Hif1a, Nucks1,
Alpk1, Cutc, Cox15, Otub1, Zdhhc3, Exosc7, Btaf1, Txn1, Fzr1, Gmeb2, Ythdf2, Dusp6, Phyhipl, Mindy2, Hsf5, Arrdc2, Kmt2c, Dym, Eed, Mtcl2, Alyref2, Rtkn2, Mier1, Arpc5, Cfap418,
Tent4b, Skil, Smg7, Ap2a2, Aff4, Tmem260, Jmjd1c, Vars1, Ube3d, D17H6S56E-5, Supt4a, Exoc5, Ap5m1, Ssh2, Dtnb, Egfl7, Bclaf1, Pds5b, Ark2n, Tmem170b, Srrm2, Yes1, Nt5c3, Zcrb1, Pphln1,
Egln2, Dusp14, Hic2, Ncoa5, Usf2, Tmem59, Prkag2, Rab11fip2, Sucla2, Siral2, Tektl1, Fbrs, Arl4a, Patz1, Lmnb1, Pcif1, Zfp24, Cdk12, Pabir1, Ssbp4, Klhdc4, Ddx4, Zzz3, Rcbtb1, Slk,
Zbtb44, Usf3, Clint1, Aqr, Cd47, Sec31a, Urb2, Taf5l, Vmn2r15, Tpk1, Scand1, Shld2, Glud1, Xpo4, Lims1, Kctd13, Hsp90aa1, Slc25a12, Tmem116, Erp29, Hspe1, Hspd1, Jmy, Atp2a2, Lrrc58,
Ankrd28, Ostm1, Cdca7l, Zfp638, Chmp6, Pomt1, Cyren, Top2b, Tbc1d20, Slc35a1, Tcf3, Notch2, Carnmt1, Proser2, Mtmr3, Pals1, Vapa, R3hdm2, Ift81, Spg7, Ndst2, Dhx15, Icmt, Ulk2, Rfxap,
Npepps, Phf20, Dip2a, Dennd6a, Suz12, Srsf3, Ptp4a3, Dnajc11, Secisbp2l, Zc3h7a, Pdik1l, Zswim5, Eif4g2, Ppib, Crebzf, Dpy19l1, Ago4, Smurf1, Ttc14, Rab23, Evl, Ptprg, Ankzf1, Ywhaz, Pacs1,
Tnrc6a, Me2, Igf1r, Ctnnb1, Ube2g2, Zscan29, Mesp2, Cep83, Ccnj, Fbxo4, Cdc16, Rgs18, Seh1l, Ptbp3, Adpgk, Nup210, Noc2l, Klhl17, Fdx1, Dclk3, Abcd3, Tm9sf3, Ndufab1, Fut8, Kctd20,
Fhip1b, Fkbp5, Ccni, Acot2, 2010109A12Rik, Trp53rkb, Lrrfip2, Sacm1l, Trim39, Snx27, Pank2, Cyb561, Poldip3, Pofut2, Ppm1b, G3bp1, Rnf144a, Gorasp2, Chd1l, Nrsn1, Kdm4b, Apbb1, Ube2j2, Rab5if, BC004004,
Hk2, Dipk1b, Srsf5, Cep135, Lipt2, Tsnax, Cdc25a, Usp24, Urgcp, Mink1, Fnip1, E2f5, Caprin1, Ing5, Csk, Raph1, Vcf1, Mtnap1, Zfand6, Zfp428, Scmh1, Zfp451, Lmln, Eif1b, Rusc2,
Ikzf3, Fasn, C1qbp, Slc44a1, Pcgf1, Gfpt1, Dlgap4, 1700066M21Rik, Mllt10, Dpp8, Snx13, Golga5, Gars1, Ift54, Spata1, Pip4k2a, Gng5, Tmem106c, Tbc1d9b, Rab6a, Vps36, Mapt, Zfp523, Chn1, Ascc3,
Rmi2, Klf1, Pitpna, Cyld, Atxn7l1, Trmt2a, Ranbp1, Fbxo42, 2300009A05Rik, Sorbs1, Fem1b, Colgalt1, Acot7, Smap1, Tmem123, Srd5a1, Nsun2, Eid1, Vcp, Susd6, Scamp5, Dennd1a, Lcor, Pcdha12, Styx,
Kdm4c, Rb1cc1, Cibar1, Aebp2, Slc39a13, Map2k2, Stag1, Crlf3, Tmem250, Gpam, Dyrk1a, Brd10, Cirbp, Ccdc171, Stam2, Usp1, Ptpn2, Pacs2, Adrm1, Map4, Dnaja4, Vps13a, Pabpc1, Dtwd2, Amer3,
Hspa4, Herpud2, Dis3l2, Copb1, Pdcd6ip, Epn1, Selenof, Hs2st1, Rae1, Pkig, Cfl2, Vps37b, Vezt, Fyb2, Fgd6, Atp8a1, Sugp2, Ptpdc1, Armc6, Taf4b, Smim14, Zfyve28, Cfap99, Pex1, Kpna3,
Gabbr1, Akain1, Rbm6, Mycl, Ttpal, Chuk, Msmo1, Knop1, Iqck, Atp9b, Rcc1, Fbxl17, Zc3h10, Rock1, Gbe1, Capza2, Tomm20, Zfp598, Rbm17, Atxn2l, Mtmr2, Fubp1, Dnajb4, Twsg1, Top1,
Pggt1b, Mnt, Map10, Setd6, Ttll11, Reck, Phf14, Coxfa4, Dock7, Sqle, Akap13, Tmem106b, Arhgdia, Rnf115, Polr3c, Bag6, Setd2, Tpt1, Hace1, Slc25a42, Frat2, Adar, Phf20l1, Map1lc3a, Zfp706,
Ube2e2, Eftud2, Dnaaf19, Wdr41, Srrd, Radil, Hps4, Entpd5, Bbof1, Tex30, Pofut4, Fubp3, Trim33, Elk4, Zbtb38, Plekhf2, Esyt2, Tmem229a, Oxr1, Map2k5, Eif2b5, Zbtb5, Ube2i, Rgs12, Dmxl1,
Srsf6, Usp10, Pdcd2, Mapkapk5, Fabp7, Lypd6, Kdm5b, Zfp219, Upf1, Plekhh1, Uba52, Scube1, Oxsm, Ngly1, Gmds, Egr1, Btbd3, Pacsin2, Zcchc14, Rrs1, Mcat, Fads1, Cdkn2a, Rnf38, Prkci,
Sdk1, Cnih4, Wdr12, Carf, Stk17b, Rab28, Lbr, Ube2o, Rpl17, Lrrc47, Acbd6, Usp40, Patj, Tmsb10, Pdzd8, Cc2d1b, Btg3, Strn4, Fkrp, Hnrnpab, Cln5, Cep126, Ypel1, Prelid3a, Habp4,
Prkar1a, Lsm2, Kdm3b, Rrp1b, Morc2a, Herc2, Atp6v1h, Sub1, Rnf19a, Get4, Atp2c1, Rnft1, Grin2d, Spred1, Macrod2, Gnal, Usp16, Slc4a7, Cbfa2t2, Rnf187, Ptk2, Ier5, Zbtb2, Rnf8, Raly,
Cep350, Ptpn11, Hsdl1, Gga1, Dnaaf1, Actg1, Paqr3, Kif2a, Gpd1l, Yme1l1, Tmem267, Tdg, Slc25a16, Hdac2, Coq2, Crtc1, Tmem120b, Ppp1r3e, Ddx59, Bicd2, Pdia3, Catsper2, Brap, Acad10, Ift88,
Guf1, Zfp316, Tmem248, Tmem245, Rnf24, Nup205, Klc1, Rtn1, Trim27, Map1lc3b, Riox1, Ncbp2, Ddx43, Ncbp2as2, Kansl2, Sltm, Birc6, Actn4, Sec62, Mrpl45, Kdelr3, Epn2, 4930444P10Rik, Rsrc1, Kpna1,
H2az2, Srpk1, Pcgf5, Xpo6, Tprkb, Pdk1, Nat8f1, Atad2b, Yap1, Nap1l4, Mfsd12, Etaa1, Ptbp2, Prrc2c, Pithd1, Nav2, Fech, Galnt11, Erlin1, Plekha1, Zfp821, Ubqln1, Bloc1s4, Pdpr, Lrrc8a,
Sgpl1, Elovl2, D3Ertd751e, Pkd1, Marchf8, Rabep1, Klhl32, Akap10, Trim59, Cep78, Phc3, Ercc6l2, Eif3f, Cdyl2, Rpl41, Ptpn1, Pmpca, Entr1, Zdhhc20, Sesn3, Slc61a1, Zbtb41, Rsbn1l, Rp9, Btbd7,
Zfp982, Selenoo, Rps7, Foxk2, Tdrd5, Mbd2, Cep295, Ankrd54, Leprotl1, Gtf2i, E130308A19Rik, Fam124a, Atrn, Trp53rka, Prr7, Magi1, Adss, Vamp2, Pllp, Atg12, Xpa, Ube2v2, Slc15a4, Rc3h2, Garre1,
Zfp395, Tarbp1, Pi4kb, Map4k3, Slc35a3, Pip4p1, BC107364, Dusp22, Zranb2, Ppfibp1, Ypel5, Akap1, Wipi2, Rab10, Rab33b, Pofut1, Plagl2, Dhx9, Slc25a25, Naif1, Naa20, Nek6, Tpgs2, Ndfip2, AW554918,
Zbtb9, Fam174a, Fam162a, Mix23, Ap3b1, Evi5, Dcun1d5, Hectd2, Sfxn1, Pibf1, Fam8a1, Dis3, Zfp280d, Rpsa, Ddx39b, Elovl4, Adarb1, Ncoa3, Zmym4, Zfp335, Nr6a1, Lacc1, Ccdc122, Rbfox2, Nudt9,
Gtf2ird2, Zfp422, Pgs1, Eif5, Tmem86a, Rps3a1, Arrb1, Gns, Sccpdh, Neo1, Dhcr24, Trpc4ap, Sptan1, Sbk1, Zfp653, Man2a2, Cdkl2, BC005537, Ahi1, Ccdc50, Letmd1, Ankrd46, Zdbf2, Rpl4, Pink1,
Rnf11, Rbm33, Rab43, Ibtk, Brwd1, Tspan3, Nudt19, N4bp2, Maml1, Zkscan2, Samd10, Gpr180, Coq10a, Slc16a6, Arsg, Gna13, Cep120, Exosc6, H6pd, Galnt7, Coprs, Adk, Rmnd5a, Plxnb2, Depdc1b,
Cnbp, Spire2, Gm32856, Tsn, Rhob, Prdm10, Klra1, Fryl, Cpeb2, Clasp2, Usp34, Rheb, Rbbp6, Bcap29, Rabl6, Mfn1, Kras, Utp18, Mbtd1, Gnpnat1, Abi2, Mob4, Gpx4, Dap, Zfp518b,
Slc30a4, Ckap5, Anapc11, Alyref, Mapre1, Pcid2, Grhl1, Cul4a, Zc3h15, Zfp384, Trim24, Phactr4, Cog3, Fam177a2, Fam177a, Prpf39, Mios, Nadk2, Dagla, Senp6, Phactr2, Pfn2, Bag2, Uba6, Ttc3

Factor: Rpa2 (replication protein A2)
